heparan sulfate N-deacetylase activity
Xenopus laevis, Gene Ontology annotations

Catalysis of the reaction: H2O + [heparan sulfate]-N-acetyl-alpha-D-glucosamine = acetate + H+ + [heparan sulfate]-alpha-D-glucosamine.

Identifier: GO:0102140
Parent terms: is a deacetylase activity; is a carboxylic ester hydrolase activity
Aspect: molecular function
Evidence codes: ISS sequence or structural similarity

Genes annotated directly (1):
- ndst1.S (N-deacetylase/N-sulfotransferase (heparan glucosaminyl) 1 S homeolog): enables, ISS
